Organism: Sus scrofa
Source: Gene Ontology annotations
Aspect: biological process
Evidence codes: IEA electronic annotation

Genes annotated directly (1):
- SHANK1 (SH3 and multiple ankyrin repeat domains 1): involved in, IEA

GO term: habituation
A decrease in a behavioral response to a repeated stimulus. This is exemplified by the failure of a person to show a startle response to a loud noise that has been repeatedly presented.
Identifier: GO:0046959
Parent terms: is a nonassociative learning
